GSK561866B
Homo sapiens, Probes & Drugs

Targets (10):
- ROCK1 (Rho associated coiled-coil containing protein kinase 1): inhibitor; biochemical pActivity 5.99; cellular pActivity 6.7
- PKN1 (protein kinase N1): inhibitor; biochemical pActivity 7.18
- RPS6KA1 (ribosomal protein S6 kinase A1): biochemical pActivity 6.6
- PKN2 (protein kinase N2): inhibitor; biochemical pActivity 5.82
- PKN3 (protein kinase N3): inhibitor; biochemical pActivity 8.28
- LATS1 (large tumor suppressor kinase 1): inhibitor; biochemical pActivity 7.41
- AKT1 (AKT serine/threonine kinase 1): biochemical pActivity 6.1
- ROCK2 (Rho associated coiled-coil containing protein kinase 2): inhibitor; biochemical pActivity 6.07
- RPS6KB1 (ribosomal protein S6 kinase B1): inhibitor; biochemical pActivity 6.16
- JAK2 (Janus kinase 2): inhibitor; biochemical pActivity 7.89
